BMP signaling pathway (GO:0030509)
Homo sapiens, miEAA, GO Annotations mature

microRNAs (1):
- hsa-miR-21-5p
